Relations of Homo sapiens DGUOK in MSigDB transcription factor motif sets, through Pathway Commons

DGUOK has its expression controlled by ATF1; CREB1; ELK1; GABPA; GABPB2.